Organism: Homo sapiens
Source: Harmonizome dataset Allen Brain Atlas Prenatal Human Brain Tissue Gene Expression Profiles
Set type: tissue
Association: gene-tissue associations by differential expression of gene across tissues
Measurement: gene expression by microarray

High expression (394):
MYO1G HHLA1 DEFB104A FERD3L FLJ32154 OR1L3 LOC90246 KIR3DL3 KRTAP4-4 GPSM1 VCX3A IGFL3 LOC644762 H2AC1 FOXP4 LINC00307 RPL21 CTAG2 KRTAP19-7 SLC2A7 SCGB2B2 OR6K3 COL20A1 ZNF324B RPL29P2
LOC100129917 MAFA FAM201B GNLY HOXB-AS3 SRARP RPL21P44 RPL37 LRIT1 TMEM40 RPL31 KRTAP3-2 RPS4Y1 SH3BP1 KRTAP13-1 ELOB LOC284926 SNHG29 H1-6 UBA52 PKN1 TTTY15 RPS10P7 OR10G3 CSH2
SSX5 PROM2 PFDN5 RPL38 PDGFRA ADM YBX1 PROKR1 AK9 PERM1 NTMT2 UGT2A3 BCL11B TRAK2 LMOD2 LCN6 KRT32 RPL29 PRDM8 GLTPD2 AFDN-DT ADAM30 HS6ST3 NECTIN4 CASQ2
SACK1B CASZ1 ZBTB26 TBC1D29P FTL LOC93622 COBL MIXL1 TCL1B LINC02909 RPS15 PTRHD1 GUSBP2 DIPK2B INSYN2B OR2A1 DCDC2B YBEY CA1 SH3BP5L HTR2B NAT16 C20orf144 SPANXN5 G6PC1
OR12D3 LOC440173 HLA-F-AS1 ZFR2 RAI2 LINC01587 SCNN1G RNASE7 TM4SF18 NFASC ZC3H8 RPL26L1 GJA9 LINC02870 RHOB TMEM89 TMEM92 ANKRD36C RTP5 RPS28 FLJ43681 SNORD81 LIPH ENSA CLDN6
KMT2E CLCA1 RPRD1B SHB LIPN SMA4 SLC16A3 EVI2A PRDM7 RPL18AP3 GRK4 RPL26 CD27-AS1 MCCD1 ADAMTS7P3 IQCF3 KCNE1 CIB3 MBD3L3 HAND2 CYP26A1 FRG2 BBLN GOPC NXT1
HOXC5 AFAP1L1 FLJ36848 USE1 HMGXB4 AKAIN1 RPL23A RAB41 ALKBH7 ABRA GUSBP3 GNAO1-AS1 RPL23AP7 PDE4D RNASE10 TBX21 SNRPD2 CCSER2 FOXN2 HBBP1 OR5D14 LOC401242 SAA4 PEAR1 BCORP1
B3GNT8 CTAG1B SCGB3A1 EME2 WDR72 AADACL3 LINC01551 H1-7 SLC38A5 GLRA2 NACA4P EQTN SEMA3C GOLGA6L1 RPL23AP32 FBL TPT1P8 SRM LCT FER1L5 CEACAM20 RPS10 RPL36 GIMAP5 CBLC
EXOC3L1 FER1L6-AS2 RPS5 GUSBP11 UTS2R PHOX2A USP31 RPL12 PCGF2 GPR63 FZD4 HCAR1 CLEC14A RBMXL2 MAPT-AS1 TFF1 CD70 BEST2 CLDN2 UFC1 APCDD1L DUSP4 LCE1A RTP3 KLRB1
AURKC TMEM255B MMRN2 KISS1R RPL23AP53 TLR10 PAGE1 SLC5A4 DEFB128 WAS LARP1BP1 ADAM10 IDI2 ATF6B OR10H4 ANP32AP1 GIMAP1 NLRC3 TM4SF1 RPL13AP5 CR1 ECSCR C1QTNF8 PRAMEF12 PDE3B
GUCA2A LNX1 RPL32 BRD10 AFP LINC01599 KBTBD2 MUC5AC ENG OR9Q2 SWSAP1 PDPR MYBPHL COLEC10 TAT CHRDL1 YDJC LINC01102 LALBA CD86 UXT SPMAP1 RPS2 LINC00593 MUCL1
MNAT1 APLNR RPL35 SPRY4 NDST1 SLC22A11 EIF3H LIMCH1 SBK2 RBM33 TMEM256 SPATA31H1 TRIM36 ABCG2 GZMM SLC7A5 TMEM88 CASP10 IFNL3 UQCRHP2 SSR4 GAS5 PCDHGB5 PRKG2 PROP1
PAX7 CEACAM6 LOC401021 CA5A SPINK8 GIMAP6 ESYT2 MEIS2 ANKRD52 GID4 RPS29 ATP6V0E2 NACA2 UGT2B11 PHF12 TNXB OR10C1 RPS14 LOC643438 TRAF4 GSDMD ZNF844 TGM3 SLC25A6 LOC100130507
OR6Q1 CAMP ARHGEF15 RAB3IL1 LRTM3 FHDC1 RACK1 FAM171A2 SULT1B1 PALS2 GTF3C1 STRA6 HPX MLLT3 ERCC1 RPS4X CLMP TMCO2 SRRM5 ADORA2A EFNA1 C3orf22 RCSD1 LEMD1 RPL19
ZBTB5 RPL23AP82 DOLPP1 PCDHGC3 SLC16A1 GATA2 RPS24 SMC1A GPR179 ZNF678 RPL27A RPS18 OR7C2 APLN LRRTM2 SLCO4A1 OOEP PIK3AP1 CTDSPL ARG1 ZFP82 TMOD3 C8orf74 KRTAP5-1 CREBRF
FTMT SPPL2C WDR5B CCR9 RTN4RL2 FLACC1 ZACN MIR124-1HG ANAPC15 PECAM1 RIPK3 ITM2A OMP PGAP1 TRIM71 MTA2 MYL5 LIF NET1

Low expression (164):
PCOLCE2, SLC44A3, PKP2, RASSF4, TJAP1, LANCL2, CMBL, MAPK4, BBS4, EFHD1, AGT, BTBD1, ANAPC13, RPP38-DT, EID1, EXTL2, CFAP119, EEF1A1P9, ZSCAN12, GCLC, KATNAL2, STAU1, SPESP1, PEBP4, URB1,
STAT2, SERAC1, EPDR1, NMNAT1, SLX4IP, ZFYVE21, HSPD1, COQ7, PCDH7, CCDC187, ERG28, DR1, DBNDD2, HSPA8, MTTP, UBL5, MAPKAP1, IQCK, TMEM231, CPXM2, RAB36, SIAE, ATR, CENPS, LRRIQ1,
PTPRA, SND1, HES5, LAMTOR5, CRIP3, STX18, AK8, ZMYND10, CHSY3, RDH11, SNX9, L3MBTL1, SCAMP1-AS1, MTERF3, HDAC11, LOC400590, SCAMP4, OAZ1, ZNRF2P1, NPEPPS, ORC3, KCTD16, IFRD2, TGOLN2, LRRC34,
CENPO, C3orf62, ELOVL2, DNAH7, SAXO2, ARL6IP1, CLCNKB, MUL1, LOC649294, BDNF-AS, EFHC1, MAP1LC3BP1, LINC00900, IFT43, EEF2K, RGS7BP, PTH2R, H4C3, EEF1A1P24, LAMP1, MMAB, C1orf53, CUEDC1, SLC6A11, ALAD,
STEEP1, C1S, FUT8, SLC41A3, SLC5A7, SAMD3, CIMIP6, SSUH2, VEPH1, KIF18B, EMC1, C1QTNF2, KCNN1, PIGB, HINT1, RCBTB2, CYB5B, CHLSN, ATP10D, GOLGA2P5, NEK1, ASPRV1, GBA1, ANKRD7, TEX264,
LRATD1, HSPB2, ACTR2, CDIP1, TMEM116, ABCB6, TMEM254, GBA1LP, NAA20, PRMT7, PPARGC1A, PRRG3, CLMN, SLC38A12, TNFRSF10C, TEX44, TCFL5, SLC30A3, PPP2CB, PIGP, TMEM139, NCOR1P1, NR1H3, TKTL2, KNOP1,
MXRA5, HACD3, PNPLA4, CHORDC1, CFAP144P1, ANOS1, RHPN2, PSTK, THUMPD3, EML5, NPC1L1, UCN, CLIP1, PEX10

Gene set: IZ in frontal polar cortex
